Structure: M.vrpp
Species: Caenorhabditis elegans
Database: Alliance of Genome Resources curated wild-type expression
Description: Post-embryonic cell of pedigree M.vrpp.
Identifier: WBbt:0007203
Parent terms: is a post-embryonic cell; is a body wall muscle cell from M lineage; is a VMR

Genes expressed here (4):
- fozi-1 (Formin-homology and zinc finger domains protein 1): (Nematoda Life Stage, immunohistochemistry) PMID:17138663
- hlh-8 (Twist-related protein): (Nematoda Life Stage, immunohistochemistry) PMID:9716413; (Nematoda Life Stage, in situ reporter) PMID:9716413
- lin-12 (lin-12/Notch intracellular domain): (Nematoda Life Stage, in situ reporter) PMID:8647389
- unc-130 (Forkhead box protein unc-130): (Nematoda Life Stage, in situ reporter) PMID:29155044; (Nematoda Life Stage, expression assay) PMID:29155044
